Organism: Caenorhabditis elegans
Source: Gene Ontology annotations
Aspect: molecular function
Evidence codes: IBA biological aspect of ancestor

Genes annotated directly (2):
- adr-2: enables, IBA
- D2005.1 (A to I editase domain-containing protein): enables, IBA

Further genes annotated to more specific terms (1):
JC8.4

GO term: tRNA-specific adenosine deaminase activity
Catalysis of the reaction: adenosine + H2O = inosine + NH4+, in a tRNA molecule.
Identifier: GO:0008251
Synonyms: tRNA-adenosine deaminase activity
Parent terms: is a adenosine deaminase activity; is a catalytic activity, acting on a tRNA
Child terms with annotated genes: tRNA-specific adenosine-34 deaminase activity (1)
